Gene list: LINC00900
Species: Homo sapiens
Database: Enrichr library lncHUB lncRNA Co-Expression
Set type: genes whose expression correlates most with the named gene across public RNA-seq samples
Resource: https://amp.pharm.mssm.edu/lnchub/

Genes (100):
ANKDD1A, APH1B, ARHGEF40, ARMCX1, ARMCX2, ARMCX3, ARMCX6, ATP6V1B2, B3GNT9, BBS9, BEGAIN, BEX2, BEX4, BSCL2, CADM1, CAMK2B, CBX6, CCDC181, CERS5, CIRBP, CMTM3, CNPY4, CRYGN, CYRIA, DBP,
DDX24, DRD2, ECRG4, EDA2R, EFEMP2, EID1, EID2B, FAM163A, FAM219B, FBXL9P, FRMD3, GNAS, GPRASP1, GPRASP2, HNRNPUL2-BSCL2, INPP4A, JAZF1, KIAA1614, LONRF2, LTBP3, MAP6, MGAT4C, MORF4L1, MPV17, MXD4,
MXRA7, NAB2, NAP1L5, NBDY, NHSL2, NPC2, NRSN2, NSMCE3, OAZ2, ORAI2, P3H3, PHF1, PPM1M, PRAF2, PRCD, PTPRM, RBMS3, RHBDD2, RIC3, RIMBP2, RNF146, RSPO4, RTL5, RXRG, S100A13,
SCG5, SERGEF, SHF, SLIT3, SMIM29, SNRPN, SSBP2, ST3GAL5, TCEAL7, TCEAL8, TCERG1L, TERF2IP, TIAM1, TLE5, TTC8, TXNDC15, UNC5C, USP11, USP51, VAMP4, VPS11, VSTM4, WDR86, ZNF287, ZNF540
